# Arthrogryposis due to muscular dystrophy

Organism: Homo sapiens
Source: Enrichr library Rare Diseases AutoRIF ARCHS4 Predictions
Set type: genes associated with a disease
Resource: https://amp.pharm.mssm.edu/geneshot/

Genes (200):
PEBP4 ART1 KLHL41 PDE4DIP NRAP YIPF7 SH3BGR MYOT MYL3 FITM1 MYL11 SMPX PACSIN3 ASB5 TNNC1 MYLK2 CACNA1S CACNB1 MYL1 ASB11 SMYD1 SGCA MYBPC2 TNNI1 AMPD1
FHL3 CFL2 DES CH17-472G23.4 KLHL40 SETD7 AC013461.1 MB ADSS1 SYNPO COQ8A ATP2A1 PHKA1 UNC45B TRIM63 LMCD1 EHBP1L1 ACTA1 SVIL PRKACA SYNPO2L MYOZ3 CHRND MYH2 MYPN
JPH1 YBX3 TTN LRRC2 CASQ1 CACNG1 KLHL38 LDHD SYNM PFKM PLPP7 FYCO1 CALML6 CMYA5 NT5C1A MYO18A TMEM52 GPD1L JPH2 ANKRD23 ABRA MSS51 PYGM NFE2L1 CAV3
SMCO1 ASB2 CLCN1 ALPK3 PPDPFL HSPB8 TRIM54 SCN4A SRPK3 TXLNB C10orf71 MYOZ1 HSPB6 ASB10 RPL3L VGLL2 LRRC39 KCNJ12 OBSCN CLIC5 CYB5R1 SLC25A4 SEMA6C HSPB2-C11orf52 LRRC14B
CAVIN4 RYR1 STBD1 TNNT1 ANKRD2 PPP1R3A BIN1 ADPRHL1 SYPL2 MYOM2 TNNI2 SNTA1 TBX15 MYOM1 LDB3 XIRP2 LMOD2 KIF13A MYOM3 AGL RP11-766F14.2 DUSP13B DCAF6 DNASE1L1 SGCG
PERM1 CASQ2 ENO3 TCAP USP13 KIF1C SHISA4 ACTN3 HJV SLN CRAT DHRS7C CSRP3 KLHL31 MYO18B SPEG STYXL2 TNNC2 PTP4A3 OPTN UCP3 FXYD1 PROB1 MFN2 PDLIM3
CAND2 FBXO40 PGM1 HSPB2 ZBTB47 NEB GAMT ATP1B4 HHATL MYBPC1 PFKFB1 CKMT2 SMTNL2 ACTN2 MYH7 RBM24 XIRP1 MYADML2 APOBEC2 TPM2 FHL1 MYF6 CORO6 RPL7P3 TCEA3
TNNT3 SMTNL1 COX6A2 STAC3 OGDH HRC TRDN LRRC20 SRL ATP2A2 TMOD4 MAP4 DUSP29 CKM FBP2 GYS1 MYH1 TMEM38A TACC2 PPP1R3C PGAM2 CA3 RTN2 CHRNG PRKAG3
